# 16284748-TableS2

Organism: Homo sapiens
Source: Harmonizome dataset GeneSigDB Published Gene Signatures
Set type: PubMedID
Association: gene-PubMedID associations by PubMedID of publication reporting gene signature
Measurement: association by data aggregation

Genes (12):
- CSRP3 (cysteine and glycine rich protein 3)
- TNNI1 (troponin I1, slow skeletal type)
- SCD (stearoyl-CoA desaturase)
- MPZ (myelin protein zero)
- MYH6 (myosin heavy chain 6)
- SERTAD2 (SERTA domain containing 2)
- NEDD4 (NEDD4 E3 ubiquitin protein ligase)
- TNNC1 (troponin C1, slow skeletal and cardiac type)
- ATP2A2 (ATPase sarcoplasmic/endoplasmic reticulum Ca2+ transporting 2)
- ACTC1 (actin alpha cardiac muscle 1)
- DUSP1 (dual specificity phosphatase 1)
- TPM1 (tropomyosin 1)

Study: PMID:16284748
Link: http://genesigdb.org/genesigdb/signaturedetail.jsp?signatureId=16284748-TableS2
